Relations of Homo sapiens SNORD22 in curated interaction databases, through Pathway Commons

SNORD22 interacts with MOV10 (BioGRID) [PMID 22658674]; NOP58 (BioGRID) [PMID 33852194]; NXF1 (BioGRID) [PMID 22658674]; SHMT2 (BioGRID) [PMID 22658674]; TNIP2 (BioGRID) [PMID 27609421].